# Cdk7 (cyclin dependent kinase 7) (part 1 of 2)

Organism: Mus musculus
Source: TFLink, small- and large-scale evidence

Targets (7296):
1500011B03Rik, 1700018B08Rik, 1700069L16Rik, 1700109H08Rik, 1810010H24Rik, 1810062G17Rik, 2010315B03Rik, 2210016L21Rik, 2310009B15Rik, 2310022A10Rik, 2310061I04Rik, 2410002F23Rik, 2610021A01Rik, 2610318N02Rik, 2810021J22Rik, 2810408A11Rik, 3110070M22Rik, 3300002I08Rik, 4833439L19Rik, 4930447C04Rik, 4930503L19Rik, 4930519P11Rik, 4930544D05Rik, 4930550C14Rik, 4930558K02Rik,
4931422A03Rik, 4933406P04Rik, 4933424G06Rik, 4933427D14Rik, 4933430I17Rik, 5730522E02Rik, 5730596B20Rik, 6430548M08Rik, 6430550D23Rik, 6820408C15Rik, 9130213A22Rik, 9430015G10Rik, 9430097D07Rik, 9530068E07Rik, A130051J06Rik, A430033K04Rik, A4galt, A530084C06Rik, A830005F24Rik, A930004D18Rik, AA474408, Aaas, Aacs, Aadat, Aamp,
Aanat, Aar2, Aars1, Aasdh, Abca1, Abca17, Abca2, Abca3, Abca5, Abcb1b, Abcb6, Abcb7, Abcc1, Abcc10, Abcc2, Abcc4, Abcc5, Abcd1, Abcd4, Abce1, Abcf1, Abcf2, Abcf3, Abcg1, Abcg2,
Abhd10, Abhd11, Abhd12, Abhd13, Abhd14a, Abhd14b, Abhd16a, Abhd17a, Abhd17c, Abhd2, Abhd4, Abhd5, Abhd6, Abhd8, Abi1, Abi3, Abitram, Abl1, Abl2, Ablim1, Abr, Abracl, Abraxas1, Abraxas2, Abt1,
Abtb1, Acaa1a, Acaa2, Acad10, Acad11, Acad12, Acad8, Acad9, Acadm, Acads, Acadsb, Acap2, Acap3, Acat1, Acat2, Acbd3, Acbd4, Acbd5, Acbd6, Acbd7, Accs, Accsl, Acd, Acer2, Acer3,
Acin1, Ackr4, Acly, Aco2, Acot13, Acot7, Acot8, Acox3, Acp2, Acsf2, Acsl1, Acsl3, Acss2, Actb, Actg1, Actl6a, Actn1, Actn2, Actr10, Actr1b, Actr3, Actr5, Actr6, Actr8, Acvr2b,
Acvrl1, Acy1, Acyp1, Adam10, Adam17, Adam2, Adam23, Adam32, Adamts17, Adamts7, Adamts9, Adamtsl1, Adamtsl3, Adamtsl5, Adap2, Adarb1, Adat1, Adat3, Adck2, Adck5, Add1, Add3, Adgra2, Adgra3, Adgrb1,
Adgrb3, Adgre5, Adgrl2, Adgrv1, Adipor1, Adipor2, Adk, Adpgk, Adprh, Adprs, Adrm1, Adsl, Adss2, Aen, Aff1, Aff4, Afg3l1, Afg3l2, Afmid, Aga, Agap1, Agbl3, Agbl5, Agfg1, Aggf1,
Agk, Agl, Ago1, Ago3, Agpat1, Agpat3, Agpat4, Agpat5, Agps, Agrn, Agtrap, Ahctf1, Ahcyl2, Ahdc1, Ahi1, Ahsa1, AI854703, AI987944, Aimp1, Aimp2, Aip, Airim, Ajuba, Ak2, Akap1,
Akap12, Akap13, Akap8, Akap8l, Akap9, Akip1, Akirin1, Akirin2, Akr1b1, Akr1e1, Akt1, Akt1s1, Aktip, Alad, Alas1, Aldh18a1, Aldh2, Aldh4a1, Aldh6a1, Aldh7a1, Aldh9a1, Aldoa, Alg1, Alg10, Alg11,
Alg13, Alg14, Alg3, Alg9, Alkbh1, Alkbh3, Alkbh4, Alkbh5, Alkbh8, Alms1, Alpk2, Als2, Als2cl, Alyref2, Ambra1, Amdhd1, Amdhd2, Ammecr1, Ammecr1l, Amn1, Amotl2, Ampd2, Amt, Amz1, Amz2,
Anapc1, Anapc10, Anapc13, Anapc15, Anapc16, Anapc2, Anapc7, Ank, Ank1, Ank3, Ankfy1, Ankhd1, Ankib1, Ankle1, Ankle2, Ankmy1, Ankra2, Ankrd10, Ankrd12, Ankrd13a, Ankrd16, Ankrd17, Ankrd24, Ankrd27, Ankrd28,
Ankrd29, Ankrd33b, Ankrd35, Ankrd37, Ankrd39, Ankrd40cl, Ankrd42, Ankrd44, Ankrd46, Ankrd6, Ankrd9, Anks1, Anks1b, Anks3, Ankzf1, Anln, Ano6, Ano8, Ano9, Antkmt, Anxa11, Anxa4, Anxa5, Anxa6, Anxa8,
Aox3, Ap1g1, Ap1m1, Ap1s1, Ap1s2, Ap1s3, Ap2a1, Ap2a2, Ap2b1, Ap2m1, Ap2s1, Ap3b1, Ap3d1, Ap3m1, Ap3s2, Ap4e1, Ap4s1, Ap5m1, Apaf1, Apba1, Apba3, Apbb2, Apbb3, Apc, Apela,
Apex2, Api5, Aplf, Aplp2, Apoe, Apoo, Appbp2, Appl1, Appl2, Aprt, Aqp3, Aqp9, Aqr, Araf, Arap1, Arb2a, Arcn1, Arel1, Arf1, Arf2, Arf4, Arf5, Arf6, Arfgap2, Arfgap3,
Arfip1, Arfip2, Arfrp1, Arglu1, Arhgap1, Arhgap11a, Arhgap17, Arhgap21, Arhgap22, Arhgap23, Arhgap26, Arhgap27, Arhgap28, Arhgap29, Arhgap39, Arhgap4, Arhgap42, Arhgdia, Arhgef1, Arhgef10, Arhgef11, Arhgef17, Arhgef18, Arhgef2, Arhgef39,
Arhgef4, Arhgef40, Arhgef7, Arid1a, Arid1b, Arid4a, Arid5a, Arih1, Ark2n, Arl14ep, Arl15, Arl16, Arl2, Arl4a, Arl4c, Arl4d, Arl5a, Arl5b, Arl6, Arl6ip4, Arl6ip5, Arl6ip6, Arl8a, Arl8b, Armc1,
Armc2, Armc7, Armc9, Armcx6, Armh3, Arpc1a, Arpc1b, Arpc2, Arpc3, Arpc4, Arpc5, Arpc5l, Arpp19, Arrdc1, Arrdc2, Arrdc3, Arrdc4, Arsa, Arsg, Arsk, Art5, Arvcf, As3mt, Asap2, Asap3,
Asb1, Asb3, Asb6, Asb7, Ascc1, Ascc2, Ascc3, Ascl4, Asf1a, Asf1b, Asgr1, Ash1l, Ash2l, Asl, Asns, Asnsd1, Asph, Aspscr1, Asrgl1, Ass1, Asxl1, Asxl2, Atad1, Atad2b, Atad3a,
Atad5, Atat1, Ate1, Atf1, Atf2, Atf5, Atf6, Atf7, Atf7ip, Atf7ip2, Atg10, Atg101, Atg14, Atg16l1, Atg16l2, Atg2a, Atg3, Atg4b, Atg4c, Atg4d, Atg5, Atg9a, Atl1, Atl2, Atl3,
Atm, Atmin, Atn1, Atosa, Atosb, Atp10d, Atp11b, Atp13a1, Atp1a1, Atp1b1, Atp1b2, Atp1b3, Atp23, Atp2c1, Atp4a, Atp5f1a, Atp5f1b, Atp5f1c, Atp5f1d, Atp5mc1, Atp5mc2, Atp5mc3, Atp5me, Atp5mf, Atp5mj,
Atp5mk, Atp5pb, Atp5po, Atp6ap1, Atp6ap2, Atp6v0a1, Atp6v0b, Atp6v0c, Atp6v0d1, Atp6v0e, Atp6v1a, Atp6v1b2, Atp6v1c1, Atp6v1d, Atp6v1f, Atp6v1g1, Atp6v1g2, Atp6v1h, Atp7a, Atp7b, Atp8a1, Atp8b2, Atp8b5, Atp9b, Atr,
Atraid, Atrn, Atrx, Atxn1l, Atxn2l, Atxn3, Atxn7l1, Atxn7l2, Atxn7l3, Atxn7l3b, AU041133, Auh, Aunip, Aup1, Aurka, Aurkaip1, Aurkb, Auts2, Avl9, Avpi1, Avpr1b, AW554918, Axdnd1, Axl, Azin1,
Azin2, B230104I21Rik, B230217C12Rik, B2m, B3galt6, B3gat3, B3gnt5, B4galnt1, B4galnt3, B4galnt4, B4galt1, B4galt3, B4galt5, B4galt6, B9d2, Babam1, Bacc1, Bace1, Bach1, Bad, Bag3, Bag4, Bag5, Bahcc1, Bahd1,
Baiap2, Bak1, Bambi, Banp, Bap1, Barhl1, Barhl2, Batf2, Bax, Baz1b, Baz2b, Bbc3, Bbip1, Bbs1, Bbs12, Bbs2, Bbs4, Bbs7, Bbs9, BC024978, BC049762, Bcap29, Bcap31, Bcar3, Bcas1,
Bcas2, Bcas3, Bccip, Bcdin3d, Bche, Bckdha, Bckdhb, Bckdk, Bcl2l1, Bcl2l11, Bcl2l12, Bcl2l13, Bcl2l2, Bcl3, Bcl7b, Bcl7c, Bclaf1, Bclaf3, Bco1, Bdp1, Becn1, Bend4, Bet1l, Bfsp1, Bicd1,
Bicd2, Bicdl1, Bid, Bin1, Bin2, Bin3, Birc2, Birc5, Birc6, Bivm, Blm, Bloc1s1, Bloc1s2, Bloc1s3, Bloc1s4, Bloc1s6, Bltp3a, Bltp3b, Blvrb, Bmf, Bmp2k, Bmp7, Bmp8a, Bmpr1b, Bmpr2,
Bms1, Bmyc, Bnip2, Bnip3, Bod1, Bola2, Bola3, Boll, Bop1, Borcs5, Borcs6, Borcs8, Bpgm, Bpifb4, Bpifb5, Bpnt2, Bptf, Braf, Brap, Brat1, Brca1, Brca2, Brcc3, Brd1, Brd2,
Brd3, Brd4, Brd7, Brd8, Brd9, Brf1, Bri3, Brip1, Brk1, Brme1, Brms1, Brms1l, Brpf3, Brwd1, Brwd3, Bsdc1, Bsg, Bspry, Bst2, Bsx, Btaf1, Btbd1, Btbd10, Btbd19, Btbd2,
Btbd3, Btbd6, Btbd8, Btd, Btf3, Btf3l4, Btg1, Btg2, Btg3, Btrc, Bub1, Bub1b, Bub3, Bud13, Bud23, Bud31, Bzw1, C1d, C1galt1, C1galt1c1, C1qbp, C1ql1, C1ql4, C1qtnf1, C1rb,
C1rl, C2cd2, C2cd3, C2cd4b, C2cd4c, C730034F03Rik, C8b, C8g, Ca2, Ca7, Caap1, Cab39, Cab39l, Cabin1, Cabp1, Cabp2, Cacfd1, Cacna1a, Cacna1b, Cacnb3, Cacng2, Cacul1, Cacybp, Cad, Cadm1,
Cadm4, Cage1, Calb2, Calca, Calcoco1, Calcoco2, Calm1, Calm2, Calm3, Calr, Calr3, Camk2d, Camk2g, Camk2n1, Camkv, Caml, Camsap1, Camsap2, Camta1, Cand1, Cant1, Canx, Cap1, Capn1, Capn10,
Capn15, Capn8, Capns1, Caprin2, Capsl, Capstert, Capza1, Capza2, Capzb, Card10, Carhsp1, Carm1, Carmil1, Cars1, Casc3, Casd1, Casp2, Casp3, Castor1, Castor2, Casz1, Cat, Catsper2, Catsperg1, Cavin1,
Cbfa2t2, Cbfb, Cbl, Cblb, Cblc, Cbll1, Cbln3, Cbr1, Cbr4, Cbx1, Cbx2, Cbx5, Cbx7, Cby1, Cc2d1a, Cc2d1b, Cc2d2a, Ccar1, Ccdc107, Ccdc12, Ccdc121rt3, Ccdc122, Ccdc124, Ccdc126, Ccdc127,
Ccdc134, Ccdc136, Ccdc137, Ccdc138, Ccdc148, Ccdc15, Ccdc150, Ccdc158, Ccdc159, Ccdc163, Ccdc167, Ccdc169, Ccdc17, Ccdc170, Ccdc171, Ccdc191, Ccdc25, Ccdc28a, Ccdc32, Ccdc38, Ccdc40, Ccdc43, Ccdc57, Ccdc59, Ccdc60,
Ccdc61, Ccdc62, Ccdc63, Ccdc66, Ccdc71, Ccdc73, Ccdc74a, Ccdc77, Ccdc7a, Ccdc82, Ccdc85b, Ccdc85c, Ccdc86, Ccdc87, Ccdc88a, Ccdc9, Ccdc91, Ccdc92, Ccdc92b, Ccdc93, Ccl12, Ccl25, Ccn1, Ccna2, Ccnb1,
Ccnb2, Ccnd3, Ccndbp1, Ccne1, Ccnf, Ccng1, Ccng2, Ccnh, Ccni, Ccnj, Ccnjl, Ccnk, Ccnl1, Ccnl2, Ccnt1, Ccnt2, Ccny, Ccp110, Ccpg1, Ccr6, Ccs, Ccsap, Ccser2, Cct4, Cct6b,
Cct8, Cd163, Cd164, Cd164l2, Cd24a, Cd2ap, Cd2bp2, Cd320, Cd40, Cd47, Cd59b, Cd68, Cd9, Cdadc1, Cdan1, Cdc123, Cdc16, Cdc20, Cdc23, Cdc25a, Cdc25c, Cdc26, Cdc27, Cdc37, Cdc40,
Cdc42, Cdc42ep1, Cdc42ep4, Cdc45, Cdc5l, Cdc6, Cdc7, Cdc73, Cdca2, Cdca3, Cdca7, Cdca7l, Cdca8, Cdh1, Cdh3, Cdh6, Cdip1, Cdipt, Cdiptos, Cdk1, Cdk10, Cdk12, Cdk16, Cdk17, Cdk19,
Cdk2, Cdk2ap1, Cdk2ap2, Cdk4, Cdk5r1, Cdk5r2, Cdk5rap1, Cdk5rap2, Cdk5rap3, Cdk6, Cdk9, Cdkal1, Cdkl2, Cdkn1a, Cdkn1b, Cdkn2a, Cdpf1, Cds2, Cdt1, Cdv3, Cdyl2, Cebpa, Cebpg, Cebpz, Cecr2,
Celf1, Celf2, Celsr2, Celsr3, Cemip, Cemip2, Cenatac, Cend1, Cenpa, Cenpb, Cenpc1, Cenpf, Cenph, Cenpi, Cenpk, Cenpl, Cenpo, Cenps, Cenpt, Cenpu, Cenpw, Cep104, Cep112, Cep126, Cep131,
Cep135, Cep152, Cep162, Cep170, Cep170b, Cep192, Cep250, Cep290, Cep295, Cep350, Cep41, Cep55, Cep57, Cep63, Cep68, Cep70, Cep72, Cep76, Cep78, Cep85, Cep89, Cep95, Cep97, Cept1, Cercam,
Cerkl, Cers1, Cers4, Cers5, Cers6, Cert1, Cetn2, Cetn4, Cfap100, Cfap119, Cfap126, Cfap210, Cfap251, Cfap36, Cfap410, Cfap44, Cfap46, Cfap52, Cfap57, Cfap70, Cfdp1, Cfl1, Cfl2, Cgrrf1, Chac2,
Chad, Chadl, Chaf1a, Champ1, Chchd1, Chchd2l2, Chchd3, Chchd4, Chchd7, Chd1, Chd1l, Chd2, Chd4, Chd6, Chd8, Chek1, Chek2, Cherp, Chfr, Chga, Chic1, Chic2, Chid1, Chka, Chkb,
Chm, Chmp1a, Chmp2a, Chmp3, Chmp6, Chmp7, Chp1, Chpt1, Chrd, Chrm4, Chst11, Chst12, Chst13, Chst14, Chst2, Chsy1, Chsy3, Chtf8, Churc1, Ciao1, Ciao2b, Ciao3, Ciapin1, Cib2, Cibar1,
Cic, Cilk1, Cinp, Cip2a, Cirbp, Cirsr, Cisd2, Cisd3, Cited2, Ckap4, Ckap5, Ckb, Cklf, Cks1b, Clasp1, Clasrp, Clba1, Clcc1, Clcn2, Clcn3, Clcn5, Clcn7, Cldn12, Cldn4, Cldn5,
Cldn7, Cldnd1, Clec16a, Clec4g, Clgn, Clic4, Clint1, Clip2, Clk1, Clk2, Clk4, Cln3, Cln5, Cln6, Cln8, Clns1a, Clock, Clp1, Clpb, Clptm1l, Clpx, Clspn, Clstn1, Clta, Cluh,
Clybl, Cmah, Cmas, Cmc1, Cmc4, Cmip, Cmpk1, Cmtm5, Cmtm6, Cmtr1, Cnbp, Cnep1r1, Cnih4, Cnnm3, Cnnm4, Cnot10, Cnot12, Cnot4, Cnot6l, Cnot8, Cnot9, Cnp, Cnpy1, Cnpy2, Cnst,
Cntd1, Cntln, Cntnap5b, Cntrl, Cntrob, Coa3, Coa4, Coa5, Coa7, Coa8, Coasy, Cobl, Cog2, Cog4, Cog5, Cog7, Cog8, Coil, Col2a1, Commd1, Commd10, Commd3, Commd5, Commd6, Commd8,
Commd9, Comt, Comtd1, Cop1, Copa, Copb2, Cope, Copg1, Copg2, Cops2, Cops6, Cops7a, Cops7b, Cops8, Cops9, Copz1, Coq10b, Coq2, Coq3, Coq5, Coq6, Coq7, Coq8a, Coq9, Coro1b,
Cotl1, Cox10, Cox11, Cox14, Cox15, Cox16, Cox18, Cox19, Cox4i1, Cox5a, Cox5b, Cox5b-ps, Cox6a1, Cox6b2, Cox6c, Cox7a2, Cox7a2l, Cox7b, Cox7c, Cox8a, Cox8c, Coxfa4, Coxfa4l3, Cpap, Cpd,
Cpeb2, Cpeb3, Cplane1, Cpne1, Cpne3, Cpne4, Cpox, Cpsf1, Cpsf4, Cpsf4l, Cpsf6, Cpsf7, Cpt1b, Cpt2, Crabp1, Cradd, Cramp1, Crat, Crb3, Crcp, Creb3, Creb3l2, Crebrf, Crebzf, Creld1,
Crip2, Cript, Cripto, Crk, Crkl, Crlf3, Crls1, Crmp1, Crocc, Crot, Crtac1, Crtap, Crtc1, Crtc2, Cry1, Cry2, Crybg1, Cryl1, Cryz, Cryzl1, Csde1, Cse1l, Csgalnact2, Csk, Csnk1a1,
Csnk1d, Csnk1g3, Csnk2a1, Csnk2a2, Csnk2b, Cspp1, Csrnp2, Csrp1, Csrp2, Cst3, Cstb, Cstdc2, Cstf1, Cstf2, Cstf3, Ctbp1, Ctbs, Ctc1, Ctdnep1, Ctdspl2, Cth, Ctnna3, Ctnnal1, Ctnnb1, Ctnnbip1,
Ctnnbl1, Ctnnd1, Ctns, Ctps2, Ctsb, Ctsc, Ctsl, Ctsz, Cttn, Cttnbp2nl, Ctu1, Ctu2, Ctxn1, Cuedc2, Cul3, Cul4a, Cul5, Cul7, Cutc, Cux1, Cux2, Cwc15, Cwc25, Cwf19l1, Cwf19l2,
Cx3cl1, Cxcl16, Cxxc1, Cyb5a, Cyb5b, Cyb5r1, Cyb5r4, Cyb5rl, Cyc1, Cyfip2, Cyhr1, Cyld, Cyp1b1, Cyp20a1, Cyp27a1, Cyp2s1, Cyp2u1, Cyp39a1, Cyp4f13, Cyp4f16, Cyren, Cyria, Cyrib, Cysrt1, Cyth1,
Cyth2, Cyth3, Czib, D16Ertd472e, D3Ertd751e, D5Ertd579e, D630036H23Rik, D630045J12Rik, D8Ertd738e, Daam1, Dab2, Dab2ip, Dact2, Dact3, Dad1, Dagla, Daglb, Dalrd3, Dap3, Dapk2, Dapk3, Dapp1, Dars1, Dars2, Dazl,
Dbf4, Dbil5, Dbn1, Dbnl, Dbr1, Dbt, Dcaf10, Dcaf12, Dcaf12l1, Dcaf13, Dcaf17, Dcaf5, Dcaf7, Dcaf8, Dcakd, Dcbld1, Dcbld2, Dcdc2b, Dclk2, Dcp1a, Dcp1b, Dcp2, Dcps, Dctn2, Dctn3,
Dctn4, Dctn5, Dctn6, Dctpp1, Dcun1d1, Dcun1d3, Dcun1d4, Dda1, Ddc, Ddhd2, Ddi2, Ddias, Ddit3, Ddit4l, Ddost, Ddr1, Ddrgk1, Ddt, Ddx1, Ddx10, Ddx11, Ddx17, Ddx19a, Ddx19b, Ddx21,
Ddx23, Ddx24, Ddx25, Ddx31, Ddx39b, Ddx4, Ddx41, Ddx46, Ddx47, Ddx49, Ddx51, Ddx52, Ddx54, Ddx56, Ddx6, Decr1, Dedd, Dedd2, Defb42, Degs1, Degs2, Dek, Dele1, Dennd10, Dennd11,
Dennd1a, Dennd2b, Dennd2c, Dennd4a, Dennd4c, Dennd5b, Denr, Depdc1a, Depdc1b, Depdc5, Depdc7, Dera, Derl2, Derpc, Desi1, Desi2, Det1, Dexi, Dffa, Dffb, Dgat2, Dgcr6, Dgkd, Dgke, Dgkq,
Dgkz, Dglucy, Dguok, Dhcr24, Dhcr7, Dhdds, Dhdh, Dhfr, Dhodh, Dhps, Dhrs1, Dhrs11, Dhrs13, Dhrs7, Dhrs7b, Dhx15, Dhx16, Dhx30, Dhx32, Dhx33, Dhx35, Dhx38, Dhx8, Dhx9, Diablo,
Diaph1, Diaph2, Diaph3, Dido1, Dimt1, Dip2b, Dipk1a, Dipk1b, Dipk2a, Dis3, Dis3l, Dis3l2, Disp1, Disp2, Disp3, Dixdc1, Dkc1, Dlat, Dlc1, Dld, Dleu7, Dlg1, Dlg3, Dlg5, Dlgap1,
Dlgap4, Dlgap5, Dlst, Dmac1, Dmac2, Dmap1, Dmbx1, Dmc1, Dmd, Dmrt1, Dmxl1, Dna2, Dnaaf1, Dnaaf19, Dnaaf4, Dnaaf5, Dnaaf6, Dnah1, Dnah14, Dnai1, Dnai2, Dnai4, Dnai7, Dnaja1, Dnaja3,
Dnajb1, Dnajb12, Dnajb2, Dnajb3, Dnajb4, Dnajb5, Dnajb6, Dnajb9, Dnajc1, Dnajc10, Dnajc11, Dnajc14, Dnajc17, Dnajc19, Dnajc2, Dnajc24, Dnajc25, Dnajc27, Dnajc28, Dnajc3, Dnajc30, Dnajc5, Dnajc7, Dnajc8, Dnajc9,
Dnal1, Dnali1, Dnase1l1, Dnase2a, Dnd1, Dnhd1, Dnlz, Dnm1, Dnm1l, Dnm2, Dnmt1, Dnmt3a, Dnmt3l, Dnpep, Dnph1, Dnttip1, Dock11, Dock4, Dock5, Dock6, Dock7, Dock9, Dolk, Dolpp1, Donson,
Dpcd, Dpf1, Dpf2, Dph1, Dph2, Dph3, Dph7, Dpm2, Dpm3, Dpp7, Dpp8, Dppa5a, Dpy19l1, Dpy19l3, Dpy19l4, Dpy30, Dpysl2, Dpysl3, Dqx1, Dram2, Drc10, Drc3, Drc5, Drd2, Drg2,
Drosha, Dscc1, Dsel, Dsn1, Dstn, Dtd1, Dtd2, Dtl, Dtnbp1, Dtx1, Dtx2, Dtymk, Duox2, Duoxa2, Dus1l, Dus2, Dus4l, Dusp1, Dusp12, Dusp13, Dusp14, Dusp18, Dusp19, Dusp23, Dusp5,
Dusp7, Dusp9, Dut, Dux, Dvl1, Dvl3, Dxo, Dym, Dync1h1, Dync1i2, Dync1li1, Dync1li2, Dync2h1, Dync2i1, Dync2li1, Dynll1, Dynll2, Dynlrb1, Dynlrb2, Dynlt2b, Dynlt3, Dyrk1b, Dyrk2, Dyrk3, Dzip3,
E2f2, E2f3, E2f4, E2f5, E2f6, E2f8, E4f1, Eaf1, Eaf2, Eapp, Ears2, Ebag9, Ebna1bp2, Ebpl, Ece2, Echdc1, Echs1, Eci2, Ect2, Eda, Edc3, Edc4, Eddm13, Edem1, Edem2,
Edf1, Edrf1, Eea1, Eed, Eef1a1, Eef1akmt1, Eef1akmt3, Eef1akmt4, Eef1b2, Eef1d, Eef1e1, Eef1g, Eef2, Eef2kmt, Eefsec, Eeig1, Eepd1, Efcab11, Efcab14, Efcab3, Efcc1, Efemp2, Efhc1, Efhd2, Efna3,
Efna4, Efnb2, Efr3a, Eftud2, Egfl7, Egfr, Egln1, Egln2, Egr1, Egr4, Ehbp1, Ehd4, Ehmt1, Ei24, Eid2, Eid2b, Eif1, Eif1a, Eif1ax, Eif1b, Eif2ak1, Eif2ak2, Eif2ak3, Eif2b1, Eif2b2,
Eif2b3, Eif2b4, Eif2b5, Eif2d, Eif2s1, Eif2s2, Eif2s3x, Eif3a, Eif3c, Eif3d, Eif3e, Eif3g, Eif3i, Eif3j1, Eif3k, Eif3l, Eif3m, Eif4a1, Eif4a2, Eif4a3, Eif4e2, Eif4ebp1, Eif4ebp2, Eif4g1, Eif4g2,
Eif4g3, Eif5b, Eif6, Elac1, Elac2, Elavl1, Elavl2, Elf1, Elf2, Elf3, Elk3, Elk4, Ell, Ell2, Elmo3, Elmod3, Eln, Eloa, Elob, Eloc, Elof1, Elovl1, Elovl2, Elovl5, Elovl6,
Elovl7, Elp1, Elp2, Elp3, Elp4, Elp5, Elp6, Emb, Emc2, Emc3, Emc4, Emc6, Emc7, Emc8, Emd, Eme1, Eme2, Emg1, Emid1, Eml1, Eml2, Eml4, Eml5, Eml6, Enah,
Enc1, Endog, Endov, Enho, Enkd1, Eno1, Eno4, Enpp3, Entpd1, Entpd3, Entr1, Entrep3, Eogt, Eomes, Ep300, Ep400, Epb41, Epb41l4b, Epb41l5, Epc1, Epc2, Epcam, Epha7, Ephb1, Ephb3,
Ephb6, Epm2aip1, Epn1, Epn2, Epo, Epop, Eprs1, Eps15, Eps15l1, Eral1, Erbb2, Erbb3, Erbb4, Erbin, Ercc1, Ercc2, Ercc3, Ercc6, Ercc6l, Ercc6l2, Ercc8, Ergic1, Ergic3, Erh, Eri2,
Eri3, Erich1, Erich2, Erlec1, Erlin1, Ermp1, Ern1, Ero1a, Ero1b, Erp29, Erp44, Errfi1, Esam, Esco1, Esco2, Esd, Esf1, Esp34, Espl1, Espn, Esrra, Esrrb, Ess2, Esyt3, Etaa1,
Etf1, Etfa, Etfb, Etfbkmt, Etfdh, Etfrf1, Ethe1, Etl4, Etnk1, Ets1, Ets2, Etv1, Etv3, Etv4, Evc, Evi5, Exd1, Exd2, Exo1, Exo5, Exoc1, Exoc2, Exoc3, Exoc4, Exoc5,
Exoc6, Exoc6b, Exoc7, Exoc8, Exog, Exosc1, Exosc10, Exosc2, Exosc4, Exosc5, Exosc7, Exosc9, Ext1, Ext2, Extl1, Extl2, Extl3, Ezh1, Ezr, F11r, F2r, F2rl3, F8, Faah, Faap100,
Faap20, Faap24, Faf2, Fah, Fahd1, Fahd2a, Faim, Fam107b, Fam110a, Fam111a, Fam114a2, Fam117a, Fam117b, Fam120a, Fam120b, Fam120c, Fam133b, Fam161b, Fam168a, Fam168b, Fam169b, Fam171a2, Fam171b, Fam174a, Fam174c,
Fam187b, Fam193a, Fam199x, Fam204a, Fam20b, Fam216a, Fam219a, Fam220a, Fam221a, Fam221b, Fam222b, Fam227a, Fam229b, Fam241a, Fam241b, Fam32a, Fam3c, Fam43a, Fam53a, Fam53b, Fam53c, Fam72a, Fam76a, Fam76b, Fam89b,
Fam8a1, Fam90a1b, Fam91a1, Fam98a, Fam98b, Fancc, Fancd2, Fance, Fancf, Fancg, Fanci, Fancm, Far1, Fars2, Farsa, Farsb, Fasn, Fastk, Fastkd3, Fastkd5, Fat1, Fau, Faxc, Fbf1, Fbh1,
Fbl, Fblim1, Fbln1, Fbln7, Fbrsl1, Fbxl12, Fbxl14, Fbxl15, Fbxl17, Fbxl2, Fbxl20, Fbxl21, Fbxl3, Fbxl4, Fbxl9, Fbxo10, Fbxo21, Fbxo22, Fbxo27, Fbxo28, Fbxo3, Fbxo31, Fbxo33, Fbxo34, Fbxo38,
Fbxo42, Fbxo43, Fbxo47, Fbxo48, Fbxo6, Fbxo7, Fbxw11, Fbxw17, Fbxw2, Fbxw5, Fbxw8, Fcf1, Fcgbp, Fcho1, Fcho2, Fchsd1, Fcsk, Fdft1, Fdps, Fdxacb1, Fdxr, Fem1b, Fem1c, Fen1, Fermt2,
Fetub, Fgd1, Fgd4, Fgf15, Fgf23, Fgf4, Fgfr1op2, Fgfr2, Fgfr4, Fggy, Fh1, Fhip2a, Fhip2b, Fhl2, Fhl3, Fhod1, Ficd, Fis1, Fiz1, Fkbp15, Fkbp1b, Fkbp3, Fkbp4, Fkbp5, Fkbp7,
Fkbpl, Fktn, Flad1, Flcn, Flna, Flnb, Flot1, Flot2, Flrt3, Flvcr1, Flywch1, Flywch2, Fmn1, Fmn2, Fmnl2, Fmo5, Fmr1, Fmr1nb, Fn1, Fnbp1, Fnbp1l, Fnbp4, Fndc3a, Fndc3b, Fndc4,
Fnip1, Fnip2, Fntb, Focad, Folr1, Fos, Foxa3, Foxh1, Foxj3, Foxk2, Foxm1, Foxn3, Foxo1, Foxo6, Foxp4, Foxred2, Frat1, Frat2, Frem2, Frg1, Frg2f1, Frmd4a, Frmd8, Frs2, Frs3,
Fry, Fscn1, Fsd1, Fsd1l, Fth1, Ftl1, Fto, Ftsj1, Fubp1, Fubp3, Fuca1, Fuca2, Fundc2, Fuom, Furin, Fus, Fut10, Fut8, Fuz, Fv1, Fxr1, Fyco1, Fyttd1, Fzd1, Fzd2,
Fzd3, Fzd5, Fzd7, Fzd9, Fzr1, G3bp1, G3bp2, G6pdx, Gaa, Gab1, Gabarap, Gabarapl2, Gabbr1, Gabpb1, Gabra4, Gabrb3, Gadd45a, Gadd45b, Gadd45g, Gak, Gal3st3, Gale, Galk2, Galns, Galnt10,
Galnt11, Galnt2, Galnt6, Galt, Gamt, Gan, Ganc, Gapdh, Gapvd1, Garem1, Garem2, Garin1b, Garnl3, Garre1, Gart, Gas1, Gas2, Gatad1, Gatb, Gatd1, Gatd3a, Gba1, Gba2, Gbe1, Gbp4,
Gca, Gcc1, Gcc2, Gcdh, Gcfc2, Gclc, Gclm, Gcn1, Gcnt2, Gcsh, Gdap2, Gde1, Gdf1, Gdf9, Gdi1, Gdpd1, Gdpd5, Gemin2, Gemin4, Gemin5, Gemin6, Gen1, Get1, Get4, Gfm1,
Gfm2, Gfod2, Gfpt1, Gfpt2, Gfra2, Gfus, Gga1, Gga2, Gga3, Ggct, Ggh, Ggnbp1, Ggnbp2, Ggt7, Ggta1, Ghrh, Gid8, Gin1, Ginm1, Gins1, Gins2, Gins3, Gins4, Gipc1, Git1,
Git2, Gjb2, Gjc1, Gk5, Glb1, Glb1l, Glce, Gldc, Gle1, Glg1, Gli1, Glipr2, Glis1, Glmn, Glmp, Glod4, Glp1r, Glrx2, Glrx3, Glrx5, Gls2, Glt1d1, Gltp, Glud1, Glul,
Gm10447, Gm10549, Gm10644, Gm10663, Gm10699, Gm10715, Gm10717, Gm10719, Gm10720, Gm10722, Gm10762, Gm10778, Gm10840, Gm10941, Gm10961, Gm11042, Gm11168, Gm11175, Gm12258, Gm12830, Gm14443, Gm16253, Gm17535, Gm19426, Gm19684,
Gm20390, Gm20422, Gm20431, Gm20449, Gm20458, Gm20479, Gm20503, Gm20521, Gm20532, Gm20715, Gm21863, Gm21981, Gm21992, Gm26566, Gm26602, Gm26920, Gm26938, Gm26965, Gm27021, Gm27029, Gm28036, Gm28042, Gm28043, Gm28047, Gm28539,
Gm28557, Gm28778, Gm29427, Gm3604, Gm3739, Gm42688, Gm42878, Gm42957, Gm43552, Gm43720, Gm43738, Gm44503, Gm49342, Gm49486, Gm5089, Gm5134, Gm527, Gm5447, Gm5464, Gm5617, Gm6871, Gm7008, Gm8113, Gm9776, Gm9903,
Gm9922, Gm9945, Gm9958, Gm9978, Gmds, Gmeb1, Gmeb2, Gmppa, Gmppb, Gmpr2, Gmps, Gna11, Gna12, Gna15, Gnai2, Gnai3, Gnb1, Gnb1l, Gnb2, Gnb4, Gng2, Gng5, Gng7, Gngt2, Gnl1,
Gnl2, Gnl3, Gnpat, Gnpda1, Gnpnat1, Gnptg, Gns, Golga1, Golga3, Golga4, Golim4, Golm2, Golph3, Golt1b, Gopc, Gorab, Gorasp1, Gosr2, Got1, Gpank1, Gpat4, Gpatch11, Gpatch2, Gpatch2l, Gpatch3,
Gpatch4, Gpbp1, Gpc1, Gpc2, Gpc4, Gpd1l, Gpd2, Gphr, Gpi1, Gpkow, Gpn1, Gpn2, Gpn3, Gpr107, Gpr108, Gpr137, Gpr137c, Gpr155, Gpr180, Gpr19, Gpr68, Gprasp3, Gprc5b, Gprc5c, Gps1,
Gps2, Gpsm2, Gpt2, Gpx1, Gpx4, Gpx8, Gramd2a, Gramd2b, Gramd4, Grb2, Grb7, Grcc10, Grep1, Grhl1, Grhl2, Grin1, Grk2, Grk3, Grk4, Grm2, Grm8, Grn, Grpel2, Grtp1, Grwd1,
Gse1, Gspt1, Gss, Gstcd, Gstk1, Gstm1, Gstm4, Gstm6, Gstp2, Gtf2a1, Gtf2a2, Gtf2b, Gtf2e1, Gtf2e2, Gtf2f1, Gtf2f2, Gtf2h2, Gtf2h3, Gtf2h4, Gtf2h5, Gtf2ird1, Gtf3a, Gtf3c1, Gtf3c3, Gtf3c4,
Gtf3c6, Gtpbp1, Gtpbp10, Gtpbp2, Gtpbp3, Gtpbp4, Gtpbp6, Gtpbp8, Gtse1, Gucd1, Gucy1a2, Gucy1b1, Guf1, Gusb, Gxylt1, Gys1, Gzf1, H1f1, H1f10, H1f3, H1f4, H1f5, H2-K1, H2-M3, H2-T10,
H2-T24, H2ac10, H2ac11, H2ac13, H2ac20, H2ac22, H2ac23, H2ac25, H2ac4, H2ac6, H2ac7, H2ac8, H2aj, H2ax, H2az1, H2az2, H2bc12, H2bc14, H2bc18, H2bc21, H2bc22, H2bc3, H2bc4, H2bc7, H2bc9,
H3-3a, H3c1, H3c2, H4c1, Hacd2, Hacd3, Hace1, Hacl1, Hacl2, Hadh, Hadha, Hadhb, Hagh, Hapln3, Hars1, Hars2, Has3, Hat1, Haus1, Haus2, Haus3, Haus5, Haus6, Haus8, Hax1,
Hcfc1, Hcn2, Hdac10, Hdac11, Hdac4, Hdac5, Hdac8, Hddc3, Hdgfl2, Hdhd2, Hdhd3, Hdhd5, Hdlbp, Heatr1, Heatr5b, Heatr6, Hebp1, Heca, Hectd1, Hectd3, Hectd4, Helz, Hemgn, Hemk1, Hemk2,
Herc1, Herc2, Herc3, Herc4, Hes1, Hes6, Hexd, Hexim1, Hexim2, Hgh1, Hgs, Hgsnat, Hhex, Hibadh, Hic2, Hid1, Hif1a, Higd1a, Higd2a, Hilpda, Hinfp, Hint1, Hint2, Hint3, Hip1,
Hip1r, Hipk1, Hipk3, Hira, Hirip3, Hist1h2ap, Hjurp, Hk2, Hlx, Hmbox1, Hmbs, Hmga1, Hmgb1, Hmgb2, Hmgcl, Hmgcs1, Hmgn1, Hmgxb3, Hmgxb4, Hmmr, Hmox1, Hmox2, Hnrnpa0, Hnrnpa1, Hnrnpa2b1,
Hnrnpab, Hnrnpc, Hnrnpdl, Hnrnpf, Hnrnph1, Hnrnph3, Hnrnpk, Hnrnpl, Hnrnpm, Hnrnpr, Hnrnpu, Hnrnpul1, Hnrnpul2, Homer1, Homer3, Homez, Hook2, Hormad1, Hormad2, Hoxa1, Hoxa4, Hoxa7, Hoxd10, Hp1bp3, Hpca,
Hprt1, Hps1, Hps3, Hps4, Hras, Hrh3, Hrob, Hs1bp3, Hs2st1, Hs6st1, Hsbp1, Hscb, Hsd17b12, Hsd17b14, Hsd17b7, Hsd17b8, Hsd3b7, Hsdl1, Hsdl2, Hsf1, Hsf2, Hsp90aa1, Hsp90ab1, Hsp90b1, Hspa1b,
Hspa2, Hspa4, Hspa5, Hspa8, Hspa9, Hspb1, Hspb3, Hspb6, Hspb8, Hspbap1, Hspd1, Hspe1, Hspg2, Hsph1, Htr3a, Htr5a, Htra2, Huwe1, Hvcn1, Hyi, Hyou1, Iars1, Iars2, Ibtk, Icam1,
Ice1, Ice2, Icmt, Icosl, Id1, Id2, Id4, Idh1, Idh2, Idh3a, Idh3b, Idh3g, Idi1, Idnk, Ido2, Ier2, Ier3, Ier3ip1, Ier5, Ier5l, Iffo1, Iffo2, Ifi30, Ifitm1, Ifitm7,
Ifrd1, Ift122, Ift140, Ift20, Ift22, Ift25, Ift27, Ift46, Ift52, Ift54, Ift57, Ift70b, Ift74, Ift81, Ift88, Igbp1, Igf2bp3, Igfbpl1, Ighmbp2, Igsf11, Igsf8, Igsf9, Igsf9b, Ik, Ikbip,
Ikbkg, Ikzf2, Ikzf5, Il17ra, Il1rapl2, Il3ra, Il4i1, Il4ra, Ildr1, Ilf2, Ilf3, Ilrun, Immp1l, Immp2l, Immt, Imp3, Imp4, Impa1, Impa2, Impdh1, Impdh2, Ina, Inava, Inca1, Incenp,
Inf2, Ing1, Ing2, Ing3, Ing4, Ing5, Inhca, Inip, Ino80, Ino80c, Ino80d, Ino80e, Inpp5a, Inpp5b, Inpp5e, Inpp5k, Inppl1, Insig1, Insl6, Insr, Ints1, Ints12, Ints13, Ints14, Ints2,
Ints3, Ints4, Ints5, Ints6, Ints6l, Ints7, Ints8, Ints9, Invs, Ip6k1, Ip6k2, Ipmk, Ipo7, Ipo8, Ipo9, Ipp, Ippk, Iqank1, Iqcb1, Iqcc, Iqce, Iqck, Iqgap3, Iqsec1, Irak2,
Irak4, Ireb2, Irf1, Irf2, Irf2bp2, Irf2bpl, Irf3, Irs2, Irx2, Isca1, Isca2, Iscu, Isg20l2, Isl2, Ism2, Isoc2a, Isoc2b, Isy1, Isyna1, Itfg2, Itga10, Itga2b, Itga3, Itga6, Itga8,
Itgav, Itgb1, Itm2b, Itpk1, Itpka, Itpkc, Itpr1, Itpr3, Itprid2, Itprip, Itsn1, Ivd, Izumo4, Jade1, Jade2, Jade3, Jag1, Jag2, Jagn1, Jak2, Jak3, Jakmip2, Jakmip3, Jam3, Jarid2,
Jmjd1c, Jmjd4, Jmjd6, Jmjd7, Jmy, Josd1, Jph1, Jph4, Jpt1, Junb, Jup, Kank3, Kansl1, Kansl1l, Kansl3, Kantr, Kars1, Kat2a, Kat5, Kat6a, Kat6b, Kat7, Kat8, Katna1, Katnal1,
Katnal2, Katnbl1, Katnip, Kazald1, Kazn, Kbtbd12, Kbtbd2, Kbtbd4, Kbtbd6, Kbtbd7, Kbtbd8, Kcna3, Kcnab2, Kcnab3, Kcnc3, Kcnh1, Kcnj2, Kcnj6, Kcnk5, Kcnn2, Kcnrg, Kcns2, Kcnt2, Kctd12, Kctd13,
Kctd15, Kctd18, Kctd20, Kctd21, Kctd3, Kctd5, Kctd6, Kctd7, Kctd9, Kdelr2, Kdf1, Kdg4, Kdm1b, Kdm4a, Kdm4c, Kdm4d, Kdm5a, Kdm5b, Kdm6a, Kdm6b, Kdm7a, Kdm8, Kdsr, Khdc4, Khdrbs1,
Khdrbs3, Khnyn, Kiaa0100, Kiaa0895, Kiaa1522, Kif11, Kif13a, Kif13b, Kif14, Kif15, Kif16b, Kif18a, Kif18b, Kif1c, Kif20a, Kif20b, Kif23, Kif26a, Kif2a, Kif2c, Kif3b, Kif5b, Kif6, Kifbp, Kifc1,
Kifc2, Kifc5b, Kin, Kirrel1, Kiss1r, Kit, Klc1, Klc2, Klf10, Klf11, Klf13, Klf16, Klf2, Klf3, Klf4, Klf5, Klf9, Klhdc1, Klhdc8b, Klhl10, Klhl11, Klhl12, Klhl18, Klhl2, Klhl20,
Klhl21, Klhl22, Klhl25, Klhl26, Klhl28, Klhl29, Klhl35, Klhl36, Klhl7, Klhl8, Klhl9, Klk1, Kmt2a, Kmt2e, Kmt5a, Kmt5b, Kmt5c, Knl1, Knop1, Knstrn, Kntc1, Kpna1, Kpna3, Kpnb1, Kptn,
Krabd3, Kremen1, Kri1, Krit1, Krr1, Krtcap2, Krtcap3, Ksr2, Kxd1, L1td1, L3mbtl2, Lacc1, Lactb2, Lage3, Lama1, Lama5, Lamb1, Lamc1, Lamp2, Lamtor2, Lamtor3, Lamtor4, Lamtor5, Lancl2, Lap3,
Laptm4a, Laptm4b, Large1, Larp1, Larp4, Larp4b, Larp6, Larp7, Lars1, Las1l, Lasp1, Layn, Lbhd1, Lbr, Lck, Lclat1, Lcmt2, Lcn8, Lcor, Lcorl, Lctl, Ldah, Ldb1, Ldha, Ldhal6b,
Ldhb, Ldlrad3, Lefty1, Lekr1, Lemd2, Lemd3, Leng8, Leprot, Letm1, Letm2, Letmd1, Lgalsl, Lgmn, Lgr4, Lgr6, Lhfpl3, Lhpp, Lhx5, Lias, Lifr, Lig1, Lig3, Lig4, Lima1, Limd1,
Limd2, Limk1, Limk2, Lims1, Lin28a, Lin52, Lin54, Lin7b, Lin9, Lingo3, Lins1, Lipe, Lipt1, Lipt2, Litaf, Llgl1, Llgl2, Llph, Lman1, Lman2, Lman2l, Lmbr1, Lmbrd1, Lmf2, Lmln,
Lmnb1, Lmo2, Lmo7, Lmtk2, Lmtk3, Lnpk, Lonp2, Lonrf1, Lpar2, Lpcat3, Lpcat4, Lpin1, Lpin3, Lratd1, Lrba, Lrch1, Lrch3, Lrfn1, Lrfn4, Lrguk, Lrif1, Lrig2, Lrp1, Lrp12, Lrp3,
Lrp4, Lrp5, Lrp6, Lrpap1, Lrpprc, Lrrc14, Lrrc14b, Lrrc2, Lrrc20, Lrrc28, Lrrc3, Lrrc34, Lrrc40, Lrrc41, Lrrc42, Lrrc46, Lrrc47, Lrrc49, Lrrc51, Lrrc56, Lrrc57, Lrrc59, Lrrc61, Lrrc75a, Lrrc8a,
Lrrc8b, Lrrc8c, Lrrc8d, Lrrc9, Lrrcc1, Lrrfip1, Lrrfip2, Lrriq4, Lrrn4cl, Lrsam1, Lrwd1, Lsamp, Lsg1, Lsm1, Lsm11, Lsm12, Lsm14a, Lsm3, Lsm5, Lsm7, Lsr, Ltbp4, LTO1, Ltv1, Luc7l,
Luc7l3, Luzp1, Ly6e, Ly6g6c, Ly6g6e, Ly75, Lyar, Lypla2, Lyrm1, Lyrm2, Lyrm4, Lyrm7, Lyrm9, Lysmd1, Lysmd3, Lysmd4, Lztfl1, Lztr1, Lzts3, M1ap, M6pr, Maco1, Macrod2, Mad1l1, Mad2l1bp,
Mad2l2, Madd, Maf1, Maff, Mafg, Mafk, Maged1, Mageh1, Magi1, Magi3, Magoh, Maip1, Mak16, Malsu1, Maml1, Mamstr, Man1a, Man1a2, Man1b1, Man1c1, Man2a1, Man2b2, Man2c1, Manba, Maneal,
Manf, Map10, Map1a, Map1b, Map1lc3b, Map1s, Map2k1, Map2k2, Map2k3, Map2k4, Map2k6, Map3k1, Map3k10, Map3k11, Map3k12, Map3k14, Map3k20, Map3k3, Map3k4, Map3k6, Map3k9, Map4k1, Map4k2, Map4k3, Map4k4,
Map4k5, Map7d1, Mapda, Mapk1, Mapk14, Mapk15, Mapk1ip1l, Mapk3, Mapk6, Mapk7, Mapk8ip1, Mapk8ip2, Mapk8ip3, Mapkap1, Mapkapk2, Mapkapk3, Mapkapk5, Mapkbp1, Mapre1, Mapre2, Mapt, Marchf2, Marchf5, Marchf6, Marchf7,
Marchf8, Marchf9, Marcksl1, Marf1, Mark3, Mark4, Mars1, Mars2, Maskbp3, Mast2, Mast3, Mast4, Mat2a, Mat2b, Matcap1, Matr3, Mau2, Mavs, Max, Mbd2, Mbd3, Mbd4, Mbd6, Mbip, Mblac1,
Mblac2, Mbnl1, Mboat2, Mcat, Mccc1, Mccc2, Mcf2l, Mcl1, Mcm10, Mcm2, Mcm3, Mcm3ap, Mcm4, Mcm6, Mcm8, Mcmbp, Mcmdc2, Mcoln1, Mcph1, Mcrip1, Mcrip2, Mcrs1, Mctp2, Mcts1, Mcts2,
Mcu, Mcur1, Mdh2, Mdm2, Mdm4, Mdn1, Mdp1, Me2, Meaf6, Meak7, Mecp2, Mecr, Med10, Med12, Med13, Med13l, Med14, Med17, Med18, Med19, Med21, Med22, Med24, Med25, Med27,
Med28, Med29, Med30, Med31, Med4, Med6, Med7, Med8, Med9, Mef2a, Mef2b, Megf6, Megf9, Meig1, Meiob, Meioc, Melk, Mepce, Mesd, Metap1, Metap2, Metrn, Mettl1, Mettl13, Mettl14,
Mettl15, Mettl16, Mettl17, Mettl18, Mettl2, Mettl21a, Mettl22, Mettl23, Mettl25, Mettl25b, Mettl27, Mettl4, Mettl5, Mettl6, Mettl8, Mex3c, Mex3d, Mfap1a, Mfap1b, Mfap3, Mfap4, Mff, Mfge8, Mfn1, Mfn2,
Mfsd1, Mfsd11, Mfsd12, Mgarp, Mgat1, Mgat2, Mgat4a, Mgat4b, Mgat4e, Mgat5b, Mgme1, Mgmt, Mgst3, Mia2, Mia3, Mib1, Mical1, Micall1, Micos10, Micu1, Micu2, Mideas, Midn, Mief1, Mien1,
Mier1, Mier2, Mier3, Mif, Miga2, Miip, Mims1, Mink1, Minpp1, Mios, Mipep, Mipol1, Mis12, Mis18a, Mis18bp1, Misp3, Mitd1, Mitf, Mki67, Mkks, Mknk1, Mknk2, Mkrn1, Mkrn2, Mkrn3,
Mks1, Mlec, Mlf2, Mlh1, Mlh3, Mlkl, Mlst8, Mlx, Mlxipl, Mmaa, Mmachc, Mmgt1, Mmgt2, Mmp11, Mmp15, Mmp17, Mmp9, Mms19, Mms22l, Mnat1, Mnmip1, Mns1, Mob1a, Mob1b, Mob2,
Mob3a, Mob3b, Mob4, Mocs2, Mogs, Morc3, Morn1, Mosmo, Mov10, Mov10l1, Mpc1, Mpdu1, Mpg, Mphosph6, Mphosph8, Mphosph9, Mplkip, Mplkipl1, Mpnd, Mpp3, Mprip, Mpst, Mpv17l, Mpz, Mpzl1,
Mreg, Mrfap1, Mri1, Mrm1, Mrm3, Mrnip, Mroh1, Mroh2a, Mrpl1, Mrpl10, Mrpl12, Mrpl14, Mrpl15, Mrpl16, Mrpl17, Mrpl2, Mrpl20, Mrpl21, Mrpl22, Mrpl24, Mrpl27, Mrpl28, Mrpl3, Mrpl30, Mrpl32,
Mrpl33, Mrpl35, Mrpl36, Mrpl37, Mrpl38, Mrpl39, Mrpl4, Mrpl40, Mrpl41, Mrpl42, Mrpl43, Mrpl44, Mrpl45, Mrpl48, Mrpl49, Mrpl50, Mrpl51, Mrpl55, Mrpl57, Mrpl58, Mrpl9, Mrps10, Mrps15, Mrps16, Mrps17
